Shimwellia blattae: curated Gene Ontology annotations
Source: UniProt-GOA
Evidence codes: ISS sequence or structural similarity

cell outer membrane (cellular component, GO:0009279)
- ompA (Outer membrane protein A): located in, ISS

NAD binding (molecular function, GO:0051287)
- gap (Glyceraldehyde-3-phosphate dehydrogenase): enables, ISS

glyceraldehyde-3-phosphate dehydrogenase (NAD+) (phosphorylating) activity (molecular function, GO:0004365)
- gap: enables, ISS
